nuclear polyadenylation-dependent snRNA catabolic process
Danio rerio, Gene Ontology annotations

The chemical reactions and pathways occurring in the nucleus and resulting in the breakdown of a small nuclear RNA (snRNA) molecule, initiated by the enzymatic addition of a sequence of adenylyl residues (polyadenylation) at the 3' end the target snRNA.

Identifier: GO:0071037
Parent terms: is a snRNA catabolic process; is a nuclear RNA surveillance
Aspect: biological process
Evidence codes: IBA biological aspect of ancestor

Genes annotated directly (2):
- exosc10 (exosome component 10): involved in, IBA
- zcchc7 (zinc finger, CCHC domain containing 7): involved in, IBA
